microRNA set: positive regulation of B cell apoptotic process (GO:0002904)
Species: Homo sapiens
Database: miEAA, GO Annotations indirect mature

microRNAs (56):
hsa-let-7a-5p hsa-let-7c-5p hsa-miR-106a-5p hsa-miR-1273h-5p hsa-miR-130a-5p hsa-miR-1323 hsa-miR-136-5p hsa-miR-137-3p hsa-miR-186-5p hsa-miR-18a-3p hsa-miR-194-5p hsa-miR-19a-3p hsa-miR-203b-3p hsa-miR-218-5p hsa-miR-223-5p hsa-miR-23a-3p hsa-miR-23b-3p hsa-miR-23c hsa-miR-25-3p hsa-miR-25-5p hsa-miR-30b-3p hsa-miR-30d-5p hsa-miR-3160-3p hsa-miR-32-5p hsa-miR-34a-5p
hsa-miR-363-3p hsa-miR-367-3p hsa-miR-3689a-3p hsa-miR-3689b-3p hsa-miR-3689c hsa-miR-377-5p hsa-miR-379-3p hsa-miR-382-5p hsa-miR-4487 hsa-miR-455-3p hsa-miR-4719 hsa-miR-4773 hsa-miR-489-3p hsa-miR-493-5p hsa-miR-503-3p hsa-miR-511-3p hsa-miR-548o-3p hsa-miR-558 hsa-miR-5687 hsa-miR-6086 hsa-miR-627-3p hsa-miR-6499-3p hsa-miR-6516-5p hsa-miR-658 hsa-miR-6779-5p
hsa-miR-6780a-5p hsa-miR-7106-5p hsa-miR-767-5p hsa-miR-92a-3p hsa-miR-92b-3p hsa-miR-98-5p
